# autosomal recessive woolly hair 3

Organism: Danio rerio
Source: Alliance of Genome Resources disease annotations
Evidence codes: IEA electronic annotation

A familial woolly hair syndrome that has material basis in homozygous or compound heterozygous mutation in the KRT24 gene on chromosome 17q21.2.

Associated genes (1):
- krt18a.2 (keratin 18a, tandem duplicate 2): implicated via orthology, IEA based on KRT25 (Hsa)

Identifier: DOID:0111574
Synonyms: ARWH3; WOOLLY HAIR, AUTOSOMAL RECESSIVE 3, WITH HYPOTRICHOSIS
Parent terms: is a hypotrichosis; is a Autosomal Recessive Woolly Hair
